Organism: Mus musculus
Source: Mouse Genome Informatics, Mammalian Phenotype annotations of single-gene genotypes
Further genes annotated only to more specific terms: 532

Genes whose perturbation gives this phenotype (9):
- Mtln (mitoregulin): Mtln<em1Rlbd>/Mtln<em1Rlbd> PMID:29949756
- Cmya5 (cardiomyopathy associated 5): Cmya5<tm1Cap>/Cmya5<tm1Cap> PMID:34037836
- Myzap (myocardial zonula adherens protein): Myzap<tm1Norf>/Myzap<tm1Norf> PMID:26719331
- Tmem94 (transmembrane protein 94): Tmem94<em1Mcvm>/Tmem94<em1Mcvm> PMID:30526868
- Opa1 (OPA1, mitochondrial dynamin like GTPase): Opa1<tm1.1Geno>/Opa1<+> PMID:23250881
- Rangrf (RAN guanine nucleotide release factor): Rangrf<tm1.1Tke>/Rangrf<tm1.1Tke> PMID:35533905
- Plpp7 (phospholipid phosphatase 7 (inactive)): Plpp7<em1Eno>/Plpp7<em1Eno> PMID:33514739
- Asxl3 (ASXL transcriptional regulator 3): Asxl3<tm1.1(ASXL3*P723R)Clia>/Asxl3<tm2.1(ASXL3*P1817A)Clia> PMID:32696347
- Pepd (peptidase D): Pepd<dal>/Pepd<dal> PMID:21472842

Phenotype: abnormal cardiac muscle tissue morphology
any structural anomaly of the involuntary muscle comprising the myocardium of the heart and the walls of the pulmonary veins and superior vena cava; cardiac muscle is striated and multinucleate, and the cardiomyocytes branch and are joined to one another via intercalated discs
Identifier: MP:0010630
Synonyms: abnormal cardiac muscle morphology; abnormal heart muscle morphology; cardiac muscle abnormalities
Parent terms: is a abnormal muscle morphology; is a abnormal cardiovascular system morphology
Child terms with annotated genes: heart right ventricle hypertrophy (78); heart left ventricle hypertrophy (100); abnormal impulse conducting system morphology (10); abnormal myocardium layer morphology (437); cardiac muscle degeneration (5); cardiac muscle necrosis (24); abnormal cardiac muscle glycogen level (15); abnormal cardiac muscle triglyceride level (6)
